Set: NCI-H2452
Species: Homo sapiens
Database: Harmonizome dataset Klijn et al., Nat. Biotechnol., 2015 Cell Line Gene Expression Profiles
Description: disease: mesothelioma (Cell Line Ontology, CLO_0008077)
Set type: cell line
Association: gene-cell line associations by differential expression of gene across cell lines
Measurement: gene expression by RNA-seq

High expression (781):
MYLK2, SLC8B1, TNXB, RRAS2, DSE, WNK4, PITPNM3, AGFG2, PGBD3, ACTR3C, LRRC61, CUL2, BTBD19, PLOD2, AKR1B1, ERCC6, YIPF5, LRRC46, ABI3BP, PDCD6IP, NEDD4, ADGRG4, ARHGAP18, UBXN6, LETM2,
COBLL1, PI4K2A, FADS3, FBN1, DYNLT4, PLEKHG4, NFE2L1, DYNC1LI1, ATP10D, SH3KBP1, PAPSS2, FAM53A, HEG1, STAM, P2RX6, C4B_2, TMEM217, C4B, C4A, UBA3, ASAP3, GALNS, CFAP57, RNF145, SLC38A2,
KIF13A, CMTM6, LOC100128077, MIR4746, RNH1, HACD1, AZI2, DNAAF19, CYB5D2, ADAM9, GRIP2, RAB8B, ITSN1, NRP1, LIMCH1, C1S, AFAP1, ASIC3, FAM86EP, CRTAP, MBNL2, B4GALT5, WNT3, ZDHHC2, DYSF,
NT5C1B, ANO6, MPZL1, SSC5D, PODXL, NAGLU, LOX, PNPLA6, VPS9D1, CPPED1, PLEKHA2, ECHDC1, MRNIP, TMF1, CCDC7, WHR1, LINC01465, VASN, PDLIM1, UBE2H, MIR22HG, ZSCAN31, DHX58, DBIL5P, HCFC1R1,
SLC23A3, IFIT2, TMUB2, ADAMTS6, GPER1, ITGB1, CNTF, IFIT1, LINC00963, DRAM1, LINC00999, DOCK11, ANKRD37, HFE, DCDC2B, LRRN4CL, SYNJ2, ATP11C, TMEM44, IFIT5, SP2, TPD52L1, MED31, CHST7, WDR44,
CTIF, OSBPL6, LATS2, FHIP2A, MIR4743, CD59, COL12A1, GJC2, S100A3, SLC25A34, MNT, LACTB, WFDC21P, GLS, SNX33, IFIT3, NYAP1, NEK7, AK1, CCDC80, MELTF, LAG3, B2M, ADGRG6, GPR176,
MELTF-AS1, SLC9A8, GNA12, SHFL, ZNF25, PEX12, CNTNAP1, SLC35A5, MIR22, LPP-AS2, NFIC, GP1BA, NMT2, NAGPA, DAAM1, KANK2, RBM44, LTC4S, LOC100506518, CKAP4, B3GNT9, CHLSN, DAGLB, SLC12A8, YME1L1,
THBS3, MIR4800, CARHSP1, EID3, TFE3, ANXA7, NFYB, KANSL3, ROM1, POGLUT3, AKT1S1, PRSS23, TRIP10, CSF1, SLC43A2, HEBP1, PITPNM2, D2HGDH, FAM167B, P3H4, TCEA2, SCARF2, CCNY, NAGPA-AS1, LDLRAD2,
MBOAT7, MIR4750, MFAP4, SERINC1, MICALL2, NR1H2, BCL2L13, PBLD, GALNT10, LIMA1, DERL2, FBLIM1, TBC1D17, CD151, OVCA2, SSPOP, LOC100506325, TNS1, FAM86FP, PHTF1, VPS26C, MASTL, VAT1, SGMS1, FBXO2,
RBM43, SH3BGRL3, APH1B, ENG, ZMYND8, GTF2H1, GBE1, ZSWIM6, LOC100129781, CIMAP1B, DPH1, SULT1A1, HLA-H, UBP1, LRP2BP, MIR23AHG, APBB2, GOLM2, GOLGA1, IQCK, GLB1, MBD5, BTN3A3, SEPTIN10, CLIC4,
TRAM2-AS1, CCDC191, MX1, STXBP5-AS1, PLPP5, NPRL3, PHLDB1, NPEPPS, UROS, C1QL1, FSTL1, SPACA6, MORN1, LMNTD2, TANC1, SNTB2, KNDC1, C5orf15, AQP11, PLBD2, PLSCR3, CALHM2, PCDHGA12, AP5Z1, CD14,
MXD4, IFI35, ACVR1, CRIPAK, RPL10, GRN, KIRREL3, HTR7P1, SAP30L, AKIP1, LTBP2, GPC1, C11orf16, SNX11, OSBPL7, DNM1, RAB31, SULT1A2, PRH1, RUFY2, MMRN2, HK1, PAFAH1B1, TMEM231, WBP1L,
B9D1, ENO1-AS1, SAMD9, FBXL5, RAB3GAP1, ACBD5, ZNF827, STXBP5, PARVA, ARMC9, ZDHHC6, FAM120B, DYNC1I2, UBTD1, LHFPL2, BABAM1, INPP5K, SLC15A3, ZNF668, CFAP184, ANGPTL6, NBR1, LOC100506870, GPR108, EEF1A1,
TCEAL3, BMPR1A, PSMB9, CYLD, CTNS, MAN1B1, SEMA3F, ABI1, SPEG, MTMR9LP, ARRDC3, AGBL2, MARCHF3, LOC100128653, C1RL-AS1, STOML1, EEF1AKMT1, TM2D2, COMMD8, GFPT2, CIRBP-AS1, NMT1, C1R, CTNNAL1, FZD4,
MACIR, SGK1, PIK3C3, PRKCA, LRP1, ADAM17, LINC-PINT, UBXN4, TM2D1, YY2, ZNF467, LOC100652758, DPH6-DT, STX1B, TMEM240, TRIM78P, ITPRIP, LINC01963, MRPL45P2, KCNAB1, TP53TG5, NLRC5, LIMS2, PLEKHM1, KLF2,
RBP5, POLR2M, GPX8, SCN1B, PCDHGB5, CHRD, TMED7, SNORA25, SCART1, FNIP1, PDE2A, CFB, AHSA2P, TIMP2, NLRP9, MICAL2, RAB11FIP5, ARHGAP17, HPS5, MICU2, MTCH1, WDR81, CLIP4, CAPN5, STT3B,
MATN2, BST2, PARD3, VPS26A, TLCD3A, MAP3K2, FOXP1, HSPG2, MYH3, LEPR, MYG1, PCDHGA7, PCDHGB4, EPAS1, TCF7L2, ENTPD7, CISD1, IFI27, ADAM32, ERAP2, IL6ST, PARP4, FAXDC2, FAM114A1, ZNFX1,
PCDHGA9, GADD45A, ALOX12, RNF6, PARP12, TTC27, FGF2, LOC100128130, ADD1, CEMP1, LOC100128416, TANGO2, NAV1, KIF5B, LOC100507033, CD27, ADPRHL1, PCDHGA6, PCDHGA8, VPS53, IQSEC2, LOC100287290, EFHC1, SREK1, IFT88,
LOC100289230, PCDHGB3, BTN3A2, SPATA20, HIC1, CBX1, WAC-AS1, ITFG1, LOC100288123, RWDD2A, TSPAN4, PCDHGC4, DNAJC13, PCDHGA5, MAP7D3, CD27-AS1, PCDHGA10, STARD4-AS1, SHQ1, ARL6IP5, PCDHGA2, SAMD9L, CUL9, NPR1, IGFBP6,
LSM1, REC8, MTMR10, PCDHGB6, PCDHGC5, NUDT6, PCDHGB1, PCDHGA3, PCDHGA1, NSUN6, BGLAP, TMOD3, EML3, AMDHD2, PCDHGA4, TNS2, FBXL2, STARD4, LOC400099, MAPKAP1, RNF146, MARCHF8, TSNAXIP1, PCDHGB2, SQSTM1,
ATOH8, SP100, NPPA, TENT5B, HLA-G, PCDHGB7, LOC155060, TMEM256-PLSCR3, DOCK10, LOC692247, HSPB6, DNAJC7, RND3, VTN, RPS27L, SNORD16, CCNO, DNAAF8, AGAP2-AS1, PCDHGA11, RAB18, MIR4435-2HG, ARHGAP21, ZDHHC7, SAR1A,
PDE6B, MYL5, TAPBP, HSD3B7, CAMK2A, CORIN, PINK1, APOL1, CHRNE, BTN3A1, OGFOD2, L3HYPDH, CPEB2, PLEKHO2, TRAM2, RIN1, PGLS, ECE1, SPACA9, CDH4, IGF2R, FRS2, CHST3, PIP4K2A, ZNF462,
LOC100293044, CFAP126, TRIM5, PARP9, SPAG7, VTA1, MIR4315-1, LOC100287329, TBC1D3, SLC44A2, LOC100129534, SPARC, DAB2, MN1, ZNF33A, SNX1, TNFRSF1A, PCDHGC3, GABPB1-IT1, EPS15L1, LRRC70, NDUFAF1, CFAP58, MRC2, ICAM1,
ANXA2P2, AP5S1, TXNDC9, PSMB6, NCEH1, GET3, ANKFY1, RAB27A, CASP4, HIGD1B, B3GLCT, GNPDA2, RHEB, PCYT1A, TMEM50A, ALKBH3, ALKBH7, FBXL9P, SPPL2A, C1RL, MIR637, TEX56P, TYMP, PJA2, AVEN,
DYNLT2, SERPINE1, MEIS2, TGFBR2, LOC100506922, NGEF, RBMS1, KCTD20, ZNF438, LOC100287837, MAMDC4, PATL2, PHACTR2, HIVEP2, TNIK, FGD6, SAP18, HYI, IFI6, STING1, RARA, OPN1SW, LRRFIP1, PAX6, COL5A1,
GNG12, NAV3, FTX, IL17D, MIER1, CAMKK1, AHNAK2, FKBP10, LUZP1, ADI1, KPNA1, ORC3, C2, TPST2, EFEMP2, FAAP24, PML, TACR2, RNF111, SNX3, ERLIN2, EEA1, EPG5, AIDA, RAET1G,
AJM1, ABLIM2, EGFL7, CREBRF, USP5, CNP, UBXN8, MIR3655, CYB5R3, RUSC2, ATP13A3, NPHP4, IQCE, TCF25, XKR8, SNAPC2, ROR1, RHOBTB1, MYLK4, INCA1, MAP3K8, CYBRD1, TOM1, EPHX1, ITGAX,
GNS, TPGS1, WHAMM, ZNF674-AS1, NDRG4, PLAC8L1, CMTM1, PTPRE, LOC100506746, ZBED11, CCSER2, SLC2A6, WASHC2C, SCAMP4, ITGA5, OAS2, NAT14, CTDNEP1, RECQL, RSPRY1, PLPP3, RSU1, TMEM86B, TBC1D23, POFUT4,
B3GAT2, UVSSA, DND1, JMJD8, CNTD1, TMED7-TICAM2, NHLRC3, PATL1, MIR324, FZD2, WASHC3, ZXDA, PSMB8, RWDD1, IRF7, CFAP410, OAS3, IFFO1, TXNRD1, KIAA0930, C1orf21, ZZEF1, SLAIN2, PPIC, NPPA-AS1,
PTMS, FHL1, ZNF628, LOC100133286, LRRC27, SDSL, ECI2, TMEM87B, PLK3, CHST14, NCOA7, RAB3B, HRH1, DDX60L, RAD52, P3H3, STX4, MALAT1, ZDHHC1, MAFK, CCDC122, CBLN3, CXCR5, CLDN15, DST,
FBXO44, SOD2, ZNF425, TXNDC15, PHLDB2, RIGI, CRK, JOSD2, PAN3-AS1, CYP20A1, PGRMC1, MTMR2, ERMARD, NUDT16, SH3PXD2B, UFM1, SNAI1, SLC24A1, MED19, VEZT, BACE1-AS, FAM204A, SNX8, AGER, PGM2,
BCO2, PANX2, PEF1, GPRC5B, SCRN2, C20orf204

Low expression (794):
CAB39, TOMM20L, FLRT1, CD72, EML4, FRRS1, FBXO16, ZNF252P-AS1, BRSK1, ERVK3-1, ATP23, REM2, ZNF326, RASIP1, EIF2B2, CARMIL3, DSCC1, DEPTOR, FZD3, CNFN, PLEKHA8, ZNF235, GALT, MINDY1, SAMD13,
MREG, PAFAH1B3, LOC100506127, PDE7A, LRRC8B, GSK3A, PRR19, AZIN1, ZNF250, CYTH1, CA11, FGF7P3, TLE6, CDC14A, LIN7B, SPATA6L, TMEM182, WDCP, STX18-AS1, SLC17A7, ZNF696, SMAP2, PPP4R3A, OPN3, CHML,
TMEM145, NR6A1, ANKRD31, ISG20L2, SLX1A, MAP2K6, LOC554249, LOC100507656, BICDL3P, PDK3, TIGD2, CD101, TDRKH, GEMIN7, STRN4, ACER2, GDPD1, TTC5, ARF2P, PIH1D1, PPFIA3, RGS14, TMEM238, FBL, RAD54B,
KHK, RTKN, LOC400927, GTF2B, CRHR1, SLC25A19, JMJD6, CFAP210, OTUB2, C8orf76, FOXO3B, ZNF252P, LOC729162, ARID3B, GMDS, RPS19, YTHDC1, RBM12B, L2HGDH, ZNF169, GPR19, B4GALT3, PECR, FUBP1, TBC1D31,
GNPNAT1, AGO2, SEMA3G, HNRNPK, PLEKHH1, MMD, PTPDC1, STRBP, TET1, DMC1, NRDE2, BTG2, ANXA9, TSLIG3C, MIR939, TIMM9, RNF20, ZNF230, EPB41L5, GSTCD, RPS11, RMI2, SECISBP2, ZNF774, H2AC20,
IGSF8, ENTPD1, SMC5, ZNF30, EXOSC4, NDUFAF6, LOC100507258, GLRX5, ACYP1, KLHL8, LOC730257, NOSIP, MED30, HELB, MARCHF9, FBXO34, NAA35, BRI3BP, ZNF620, ALOX12B, FAM91A1, CHCHD7, GCGR, ZZZ3, ACP6,
WNT10B, NTAQ1, IRAG1, KMO, RTKN2, ZFP69B, KIF13B, FKBP14, WDR48, NPRL2, TATDN2, GPLD1, SLC15A2, GIPR, RPF1, CAPN11, NKAPP1, NEK4, HMGA1P8, DECR1, SUPT16H, ENTPD1-AS1, RPL13AP5, RNF125, FLVCR1,
CHD1L, TMC8, CIPC, LOC100506286, ENOPH1, PLS1, TYW2, ZNF26, NTHL1, RAD21, C1orf52, FOXN3-AS1, ZHX1-C8orf76, FUT2, ZNF852, GEMIN8P4, HSP90AA1, LOC100287042, GRAMD1C, KCTD6, RPL18, GPC2, PLEKHF2, SAE1, HOXC6,
RPS16, ZFP90, AP3M2, LINC00987, MCM4, COL2A1, TMEM38A, IGDCC4, LMTK3, CPSF1, RPS6KA5, TAF15, GGT7, ZNF780A, MRPS12, GSTM1, SPATA13, SOS1-IT1, MAPKAPK3, ZNRF3, AHSA1, ANGEL1, PSMD8, KIF16B, TOMM5,
PLAG1, FBXO46, LOC642423, SMU1, ZBTB39, BPNT1, RPP25L, PPP5C, INTS8, PITPNC1, LOC440300, CATIP, LARS2, TIGD4, RPL8, BRPF1, RPS5, TMED8, ZNF286A, LINC01176, UBQLN1, ZNF232, SH2B2, ZNF222, CEP78,
TGS1, TES, RHOV, TXNDC16, RENBP, PHLDB3, PUM2, HNRNPL, RRS1, ZSWIM5, ATAD2, POGK, MIR3153, RPGRIP1, SMPDL3B, FDXR, LINC02210, WDR20, MTA1, EIF3K, ZNF284, SMUG1, LYPLA1, PELI1, PRCP,
SLC35D4, ZNF484, EXOSC5, TGFBR1, ZNF574, MTAP, GDPGP1, HOXA5, ZNF815P, MBNL3, TOMM40, HNRNPU, ZNF391, SNX27, APOC1, MTHFD2, TMEM151B, RCOR1, MYBPC2, ANKRD19P, ZNF571, DHTKD1, UBE2MP1, CCDC97, SIVA1,
TIMM50, DCAF5, FHIT, MTFR1, ASAH2B, WDHD1, SLC33A2, RUVBL2, ITM2C, CATSPERG, NATD1, PPM1G, ZNF8, AIP, SELENOI, DLST, BSX, DMAC2, SLC18B1, TGIF2, ANKRD46, ZNF445, KLHL12, SUZ12, DHRS13,
FLOT2, UNC13B, GNG5, SSX2IP, MSI1, ZNF48, GOLGA2P7, MIR937, RMRP, MIR4271, ATP7A, GLIDR, TOMM20, INTU, DUS1L, ZNF576, RBMXL1, TOB2, CTSS, DUSP11, ZNF691, RUFY3, NDUFB9, ZNF780B, CPSF2,
ZNF573, ZNG1F, DEPDC4, ACADM, RNF43, NT5DC3, SNRPD2, FAHD2B, FOXK2, ATL2, STX6, MEX3A, LOC100506538, COLEC11, TSPAN12, WRAP73, ZNF286B, MSH2, PAPOLA, PKDREJ, SFPQ, ATXN7L3B, TMEM139, MTERF3, ACVR2B,
KBTBD6, ZNF410, MSMP, TLCD4-RWDD3, NCKAP1L, SIRT4, KLHL13, RPEL1, HELZ, IRGQ, C1orf74, PHOSPHO2-KLHL23, NDUFA6-DT, ZBED4, PAFAH2, ZNF324B, TMEM68, BAG5, SS18L2, ZNF623, SAMD10, NUFIP2, DGAT1, CHD3, CPSF6,
UBE2R2, RCOR2, NOXRED1, METTL3, SH2D2A, METTL23, PRMT1, GM2A, VPS72, CROT, ZNF221, BCORL1, HADH, KLHL23, CC2D2B, NDUFAF7, KIAA0040, SLC2A5, SNW1, SOCS4, SRD5A3, FLVCR1-DT, UBQLN4, TRAF4, SNRPA,
ZNF10, TNKS2-DT, PEX11A, GYS1, MT-CO2, MT-ND4L, RAG1, CCDC61, TRAPPC9, ZNF45, POLR1H, RBM38, SMARCC1, ZNF189, MIR1182, XRCC3, RAB3A, POLB, MAP3K5, SCPEP1, CCT3, H2AC12, MAGEF1, MRTFB, TLE2,
PTPRU, EIF3H, VIL1, NCKIPSD, MYH10, SIRT2, TSEN54, TMED10P1, ENDOD1, LRPPRC, TMEM232, DHX30, ANP32B, LOC113230, NBEAL2, IDH2, ALKBH2, IL27RA, TRMT5, RFK, ZNF225, PLAC8, VIPR1, MLLT6, AHCTF1,
MRPL15, ASIP, MON1A, SUPT5H, SRGAP3, C17orf100, ZNF526, MLXIPL, ZSCAN22, RBM14-RBM4, CRPPA, TSPAN13, INAVA, TONSL, YLPM1, GTF2IRD2P1, HILPDA, METAP1, C19orf47, E2F5, ANKRD17, RPPH1, SETD3, DCK, CDC25A,
CPM, TRIM28, TRIM9, MRPS25, MAST1, KAT6A, RALGAPA2, ZSCAN12, ASTN2, ZNF672, WDR82, LOC100291105, GGCT, CYCS, LOC646626, PPID, FHDC1, PEX1, MDP1, CHAD, HOMER2, EHHADH-AS1, LIPE, SCRIB, YY1,
DNAAF2, SNRNP48, STOML2, DHDH, LOC100507316, ZNF749, RASGRP4, NT5DC2, PRKDC, STAB1, RCAN3, AFMID, ABCB7, DNPH1, LIN52, CASP6, MSL1, A1BG-AS1, CTPS1, GRHL1, REPS2, MRPL52, INTS7, MCF2L, NPL,
MTMR1, PUF60, PGAM5, GALM, PAIP2B, UTP6, SLC25A20, UBE2V2, CYRIB, DENND2C, BCL7A, FGFBP3, FIP1L1, NPAS1, ABHD1, PLXDC1, ZBTB42, SBK1, ISOC1, USP33, PAPSS1, KHNYN, SRP68, GTPBP4, ZNF684,
LOC100506411, ADD3, TUFM, CHD8, ALDH5A1, TOP1MT, RAET1K, ATPAF2, VRK1, CD83, LAT2, IPPK, PPM1N, GRK2, MYO1D, MANF, IPO4, A1BG, GUCY2C, NVL, AMIGO1, PLIN2, ZNF233, TMC6, ANXA2R,
MGST2, LOC440600, GEMIN2, ZNG1E, CARD8, TRAIP, LOXL3, NIPAL2, NEK3, ZNF283, MYL6B, AKAP1, RGS2, CEP128, RAD51C, PELI2, LOC100507395, EXD2, HOMEZ, GAN, LOC341056, BCL9, HHAT, TYW3, DDHD1,
RTRAF, COA1, CCNE1, NCBP1, NOL11, SLC38A5, ACVR2B-AS1, MBIP, MAMSTR, DDX24, MYPOP, UBAP2L, TNFRSF10C, ARMC1, CEP68, KALRN, RBM12B-AS1, ZNF608, SMIM8, ZNF833P, CERS6, KIAA1958, PARP1, APTX, CAMKMT,
PIGH, EAF1, C19orf73, LTA4H, PTPN7, RAVER2, CBX8, KCNN4, TPD52, SLIRP, SETD5, FGFR4, DNMT3B, PPIE, ZNF713, LOC100506985, IARS1, UBE2Q1, XYLB, HTATIP2, PREB, STOX1, SOCS7, IGF1R, GSTM2,
ORC6, ADAP2, NEU3, CRSP8P, EIF1B, SLC19A2, RPL32, PSCA, DANCR, ZNF510, LOC283887, BCL2L12, WDR91, ZNF497, RNF157-AS1, PCK2, KDM2B, PTDSS1, MARK4, JAGN1, LOC283588, TNFRSF10A, ABHD14A-ACY1, RMI1, TEX10,
DCP1A, UBR5, RGP1, INTS12, SYMPK, GPX2, SRPK1, AUH, TEKT4P2, PIK3AP1, KRABD3, KIF15, MRPS21, GRB2, TMEM177, SORT1, KREMEN1, SBNO1, BCAT2, DBNDD1, CISH, GARNL3, RAD21-AS1, PLA2G12A, EXOSC3,
LRRC1, MYB, TMEM97, DCAF13, OXA1L, C8orf44-SGK3, TAF4, INPP5J, RBM20, LOC100506248, GHRL, RNF32, SPATA7, NGLY1, PGPEP1, SCAMP5, FLAD1, MCM10, VIPAS39, PTGFRN, CAT, CCDC134, CCS, ING1, PRKCD,
C17orf58, C3orf62, EID2, DCAF12, LOC100287944, SNRK, ERH, MTND2P28, PAICS, WWP1, FXN, SDHAF1, LRIG3, USP2-AS1, SRSF8, LAMTOR4, PRMT5-AS1, EXO1, MRPL50, MAD2L1, DKFZP586I1420, ZFAND1, PRRG2, RAB4A, ZNF792,
POLR1B, JPH4, RIMS3, BOLA3, GOLGA2P5, SRSF1, PSEN2, NKD2, FOXD2-AS1, KDM1A, HSPA4L, SNRNP70, ZSCAN21, SCAP, TMC7, OSGIN2, CSPP1, SGK3, MFHAS1
